Transcription factor: ZBTB14 (zinc finger and BTB domain containing 14)
Species: Homo sapiens
Database: ChEA3 tissue library, urinary
Content: genes co-expressed with the factor in samples of this tissue

Co-expressed genes (300):
GTF2A1, SP4, VEZF1, SIRT1, RNF38, ZMYND11, POLR2M, DNAJA2, PPP3CB, BLTP3B, SGMS1, BLOC1S5-TXNDC5, GDI2, SP3, UBLCP1, SNURF, RAB8B, MEX3C, SLC71A1, ZNF143, CEP120, QKI, ZFP1, CAPRIN1, ATMIN,
ABRAXAS2, RFX7, WAPL, FBXO38, ATXN7L1, RP11-762I7.5, LRRC8D, VIPAS39, FHIP2A, ZBTB6, BRAP, ETV1, MIOS, SPRED1, MTMR2, MTRNR2L6, MAT2B, CNOT8, IMPACT, ZNF134, KAT14, YES1, COPS2, WDR44, FCHSD2,
TAB2, GSPT2, STYX, FBXO30, CRNKL1, ABI1, AP3B1, TJP1, RCBTB1, RBM27, SNX2, RNF111, MTM1, USP32, CCNG1, SENP1, TPP2, TNKS2, PHC1P1, TCF12, CLINT1, PPM1A, PJA2, TMED10, FNDC3A,
ANKMY2, SMAD4, TRIP12, CBLL1, ASF1A, PWWP2A, SMAP1, NXT2, NR3C1, FEM1C, PBX3, JMJD1C, RNF20, MTMR12, PABIR1, SIRAL1, FAM76B, APC, TRIM23, ARCN1, HBP1, CD40LG, WDFY1, TOPORS, AFF2,
ATG5, EIF4G2, RAP2A, IKZF5, ZNF106, KPNA3, RHOA, SLC39A10, ASB7, BICRAL, HIPK1, SOCS6, RANBP6, HNRNPLL, USP12, PAPSS1, PPP4R3A, COPB1, TFCP2, AZIN1, PIAS1, ADD3, TM9SF3, JARID2, AGPAT5,
MACIR, MBNL1, EPC2, RFX3, C9orf72, ZEB2, MSANTD3-TMEFF1, APH1B, KLHL9, RAB14, PELI1, ZBTB34, MBLAC2, RNF146, BTRC, CDC37L1, CSNK1G3, BIVM-ERCC5, ABCB7, TBC1D22B, ZBTB26, NDST2, MDH1, PDCL, GNA13,
PIK3CG, MIER3, PIK3C2A, AASS, RNF139, PPM1H, MLH1, KIF2A, DPYSL2, SUPT20H, ZNF281, AL022067.1, INTS9, WASHC4, MBNL2, GOLGA5, HCFC2, ZNF189, BNIP3L, ZKSCAN4, PIP4K2A, ERBIN, BBS10, CCSER2, EFHC2,
CTCF, UBA3, PABPC1L2B, TRIM32, PPP6C, MTMR6, MTRNR2L10, WAC, MAPRE2, ZFR, ESD, RASA1, UBR1, ZNF510, TRAPPC11, LRP6, ELF1, TCF20, PDS5B, CCDC6, GPC4, KANSL2, GVINP1, MBD2, KDM3B,
OSBPL8, ABHD17B, FIG4, ZNF878, CTD-2132N18.3, SEC24A, RP11-548K23.11, C1QL3, CLTC, WWP1, CTNND2, DOCK10, RAP2C, TBK1, P2RY10, VCP, RAP1A, SH3BGRL, SRP54, SLAIN2, ABHD13, LSM14A, INPP5F, RP11-111K18.1, TOX,
SUCLA2, ZNF627, CARMIL1, NMNAT2, CGRRF1, HDC, CTNNA1, SNN, GPM6B, SPTLC2, ARHGAP5, UBE4A, RP11-402J7.2, ARPP19, RSBN1, UGP2, ARL1, USO1, OSBPL9, TMX3, PIGCP1, PPP2R5E, PICALM, MTRNR2L11, MAK16,
SEPHS1, XPO7, RP11-57K17.1, HNRNPK, PDZD8, COG5, UBE2G1, SNX19P2, AC104131.1, LRIG1, SAMTOR, RAB3C, DOCK11, NEDD1, STRBP, CLCN4, ANKRD28, DCP1B, EXOC5, NUDT21, PACSIN1, RP11-863K10.4, PRKCQ, ZNF14, AGFG1,
TM9SF2, PHF3, MED21, OTUD6B, CLPX, MLLT10, STAG1, AP1S2, RP11-835E18.4, TRAPPC13, PLAA, AC008173.1, POGLUT2P1, ZNF25, THAP12P3, G3BP2, LYSMD3, RPS4XP20, AHCYL2, ZNF18, DDX50, INTS4P2, CYCSP38, CCKAR, ARMC1
